Alveolar Soft Part Sarcoma
Homo sapiens, Enrichr library DisGeNET

Set type: genes associated with a disease
Resource: https://www.disgenet.org

Genes (19):
- ANG (angiogenin)
- ASPSCR1 (ASPSCR1 tether for SLC2A4, UBX domain containing)
- BSG (basigin (Ok blood group))
- CD38 (CD38 molecule)
- CTSK (cathepsin K)
- KDR (kinase insert domain receptor)
- MET (MET proto-oncogene, receptor tyrosine kinase)
- MLH1 (mutL homolog 1)
- MSH2 (mutS homolog 2)
- MYOD1 (myogenic differentiation 1)
- PDGFRB (platelet derived growth factor receptor beta)
- PER2 (period circadian regulator 2)
- PSMA4 (proteasome 20S subunit alpha 4)
- PSMC2 (proteasome 26S subunit, ATPase 2)
- RET (ret proto-oncogene)
- SET (SET nuclear proto-oncogene)
- TBC1D25 (TBC1 domain family member 25)
- TFE3 (transcription factor binding to IGHM enhancer 3)
- TFEB (transcription factor EB)
